# Oxidative Stress in Diabetic Neuropathy

Organism: Homo sapiens
Source: Enrichr library Elsevier Pathway Collection
Set type: genes taking part in a curated pathway
Resource: http://www.transgene.ru/disease-pathways/

Genes (12):
GFPT1, GNPNAT1, AGER, UAP1, PARP1, PRKCA, PGM3, GCK, SLC2A3, SP1, NOX4, GPI
